# autosomal recessive nonsyndromic deafness 93

Organism: Danio rerio
Source: Alliance of Genome Resources disease annotations
Evidence codes: IEA electronic annotation

An autosomal recessive nonsyndromic deafness that has material basis in mutation in the CABP2 gene on chromosome 11q13.

Associated genes (2):
- cabp2a (calcium binding protein 2a): implicated via orthology, IEA based on CABP2 (Hsa), Cabp2 (Mmu)
- cabp2b (calcium binding protein 2b): implicated via orthology, IEA based on CABP2 (Hsa), Cabp2 (Mmu)

Identifier: DOID:0110537
Synonyms: autosomal recessive deafness 93; AUTOSOMAL RECESSIVE NONSYNDROMIC HEARING LOSS 93; CABP2-RELATED CONDITION; CABP2-RELATED DISORDERS; DFNB93
Parent terms: is a autosomal recessive nonsyndromic deafness
